# spindle (GO:0005819)

Organism: Saccharomyces cerevisiae
Source: YeastEnrichr library GO Cellular Component 2018
Set type: genes annotated to a Gene Ontology cellular component

Genes (37):
ASE1, BIK1, BIM1, BIR1, CBF2, CDC10, CDC11, CDC14, CDC5, CIK1, CIN8, CLB2, CSM1, DAD1, DSN1, ESP1, FIN1, IPL1, KAR3, KAR9, KIP1, MAD1, MTW1, NSL1, NUF2,
PDS1, SHE1, SLI15, SLK19, SPO13, SPR28, STU2, TUB1, TUB3, TUB4, YKL222C, YKR041W
